Organism: Homo sapiens
Source: TISSUES (Jensen lab), knowledge channel; confidence from 1 to 5
Aspect: BrendaTissueOBO

Genes annotated directly: confidence 4, UniProtKB-RC (595):
TRMT10B, SNAI1, MGME1, NTMT1, SLC38A7, SLC7A3, CIP2A, PRPF6, SLC30A6, KANSL1, BABAM2, THEM6, SLC35E1, MYADM, SMC2, XPO5, PLEKHG5, TFCP2, FSCN1, SEPTIN11, TBCCD1, AEBP2, PRKCI, ZDHHC13, ANLN,
CNRIP1, TWSG1, LRRCC1, PNPT1, HSPA9, SLC44A2, TUBGCP5, MGA, DPPA4, PIGG, GREB1L, GEMIN5, INTS3, TRMT2B, SLC25A36, CPZ, SETX, CTU1, SNIP1, NECAP1, DOCK10, RNF207, RBM15, CD46, TXNDC11,
ATF7IP, MPP4, CHST4, SMIM15, MRTFA, AP5M1, POU2F1, FGFBP3, HAUS6, TXNDC15, UNC79, ATAD3A, LEFTY1, RFWD3, RASL10B, INTS8, FIZ1, DCLRE1B, HP1BP3, MIB2, DHX32, TRIM68, EPHX4, TUBGCP4, VPS13A,
SH2B1, COX18, UBR7, MRPS35, LMBR1L, CCDC66, CCSER2, FOCAD, ZWILCH, PARP14, PDXDC1, TMPRSS7, CARMIL1, ANO10, ST8SIA1, TICRR, SNAPC2, TRAPPC8, MAP7D3, THAP3, HS6ST2, ZXDC, DCP1B, WARS1, PHF21A,
EPM2A, PPP3CB, SYNE1, ZNF578, ZNF843, MAP7D2, ELAC2, RCOR3, DHDDS, DHX30, ZZEF1, MAP3K15, PREX2, NAA60, FAR2, RASGEF1B, SPPL2A, ZCCHC4, NPL, FYTTD1, EMD, UIMC1, ADPGK, ARL8B, ABCA5,
FGFR1, AOPEP, PAK4, TMX1, CHCHD4, ATF7IP2, ZNF784, LIN28B, DNAAF19, VWCE, LMF1, N4BP2, TP53I13, ZRANB3, CDK5RAP1, RITA1, KIAA1586, LEPROT, CPXM1, NSD3, IQGAP2, SLC25A29, TRAPPC9, SPATA33, POLR3B,
FBLIM1, RLIM, SLC38A2, NUDT9, EHMT1, NANOG, MARVELD3, FAM174B, CUL4B, ZNF407, CFAP410, ZNF329, SYT6, BCLAF3, CEP72, METTL2A, THOC6, SIN3A, ZNF669, RNFT2, DCAF13, ZNF382, NOC3L, TMEM87B, TMEM209,
TLCD4, ASF1B, EGFL6, KLHL12, WDR44, TMX4, FANCD2, ZNF497, SDF4, KDM5B, PLEKHA5, ZNF701, ZNF778, COPG1, SENP2, MYRIP, RNF121, LIN28A, CLDN2, WDR75, TSR1, LARP1B, SCAP, ERCC6L, NASP,
ISYNA1, CHID1, CEMIP2, HSD17B11, RTEL1, TIMCC, SPRTN, RBM26, MAP7D1, CHAMP1, DDX31, RRP9, ZNF835, MAP3K12, CNTROB, OLFML3, GPR161, MAP3K2, ALG1, HIKESHI, SHISA5, PTCHD1, LMAN2L, ZNF554, LONP2,
E7EVK2_HUMAN, IPPK, ATXN7L3, ECT2, TRPC6, PLGRKT, HHAT, PRMT6, COPS4, HESX1, FKBP10, USP16, VPS26A, METTL13, DTX3, WDR48, PRR5, PACC1, ERBIN, SCYL1, NUP54, SLC38A1, G2E3, APPL2, MRPS30,
LDLRAD3, SPEN, EIF4ENIF1, BRD9, ZNF93, CEP85, LRTOMT, CAMKV, MCM9, ZSCAN18, ARHGAP17, PIGZ, CD302, MASP1, GIGYF2, SLC25A25, STON1, MTMR14, STK10, MSRB3, FAM222B, ITM2C, TIGD1, ZNF560, DHRSX,
CPE, SSR1, HYDIN, ZNF100, NMRK2, RGMA, SPPL3, ETV1, DDX27, CPEB1, CEP63, AQP11, MIEF2, RMDN3, ARHGAP8, MED24, TSPAN12, MUL1, HHIP, TYW1, PAQR4, P3H1, ZNF626, RTTN, ZFP64,
BCL2L11, B2RA73_HUMAN, CDK5RAP2, ZSCAN10, ZC4H2, GSPT2, ADO, ADAT1, ANXA11, MIA2, HEATR5B, UNC80, WFIKKN1, FRMPD2, PBRM1, ENPP2, ASCC2, ZNF689, CTDSPL2, GALNT14, ZDHHC15, CNNM4, RHOT1, COLGALT1, SLC2A6,
SCYL2, NELFCD, DCPH1, CNNM2, COA7, ZNF549, VPS36, ZNF574, RBBP8NL, TBC1D10B, NIBAN1, SLC30A5, ASB3, HSP90AA1, ACSS3, KDM4D, JPT2, CTTNBP2NL, TCF4, MYO1C, DRAM2, CFAP54, ZNF587, SLCO1A2, ERMARD,
UBE2D2, ZNF670, ZDHHC7, FLRT3, TMTC3, ZFP82, SMC4, MYEF2, METTL5, RNF20, BEAN1, DNAJC11, TSEN2, POT1, PCYOX1L, ARHGEF40, LAS1L, NDRG3, HAUS2, VAX2, RNF40, CLDND1, ZBED1, PUS7L, REC8,
SP140L, CPSF7, TSPAN4, EGF, ZNF3, TRMT1L, CNDP2, TTLL5, NUBPL, ZKSCAN7, CEP57, LPCAT1, CAPN14, TMEM38B, ZCCHC17, CALCOCO2, TNFRSF1A, FRRS1, RPF1, ZNF672, MBOAT2, ADNP2, SLC35B4, NDC1, BCL2L13,
RPRD1A, GNAI2, PRXL2B, MTHFD2L, ZNF791, CCDC14, PLA2G15, ALG2, TCTN2, CACHD1, FADS1, PRKCZ, VIRMA, MMS19, HYCC1, VASH2, ZNF680, ELMO2, IWS1, SHQ1, USP40, AGAP1, RNF122, INTS10, ZNF84,
TMTC4, C19orf12, RNF149, GLT1D1, TMEM215, CCDC9B, RIC8B, ATOSB, SULF1, UQCC1, SIRT6, GDPD5, PCID2, ACOT13, TANGO6, MMP2, RBM28, AIF1L, FANCL, TMEM184B, SNAPC3, KLHL20, MIMS2, CHRM3, DDX52,
VPS35, ZDHHC9, SMIM12, ZNF335, ZNF627, GZF1, RADIL, PHF8, PBX3, RAN, UNC5B, MTG1, NFASC, CEP70, SRBD1, ARHGEF10L, EXD2, CNST, TENT5A, SKA2, ZNF25, APOBEC3G, DEDD2, DEPDC1, LRSAM1,
P3H2, TMEM87A, JKAMP, ATMIN, DPH3, TRIM11, SLC39A6, ZNF649, MSTO1, DTL, PLCE1, ARMC5, MPPE1, TINF2, SLC29A4, OGFOD1, PCSK9, COPS7B, FANCI, ITPRIP, BRCC3, TBC1D31, GOLM1, GIN1, RCL1,
ZNF28, NRXN3, C3orf18, CEP76, PARP6, CHST14, MRM3, PRRT2, NT5DC2, SMG9, EXOC7, FASTKD2, RIC1, ATP6AP2, BMP1, PNPO, BTBD2, ALPK2, NCAPG, BLTP1, CHFR, COASY, ST8SIA5, GLMP, ANKRD13C,
FBXO11, CNTNAP3B, NUBP2, TMLHE, TMEM184C, TEPSIN, SEC61A1, DONSON, PAQR3, FAN1, SFXN1, ZNF658, VWDE, ZNF587B, SCLY, DGLUCY, OSBPL6, POM121, EPC2, SLC27A3, ZNF559, PLPP7, TERF2IP, SBNO1, NXN,
CENPQ, RPAP1, PNPLA3, ZDHHC12, GLT8D1, ENAH, RNF43, HAT1, CCAR1, DTNA, CFAP68, TMEM9, ZNF75A, PELI1, LEFTY2, SCAMP5, H3BPM9_HUMAN, DNAJC10, ORAI2, HHLA1, VPS8, OLA1, AMOTL2, TMEM123, SSU72,
USP46, POLR3E, TWF1, CACFD1, ARFGAP2, RIC8A, CSMD2, SERBP1, JAKMIP1, YY1AP1, SLC10A7, RNF146, GUF1, ZNF582, TFAP2A, ARL14EP, CCDC25, KRI1, FERMT1, TCTN3

Term: testicular cancer cell
Cancer that forms in tissues of the testis. Testicular cancer usually occurs in young or middle-aged men. Two main types of testicular cancer are seminomas (cancers that grow slowly and are sensitive to radiation therapy) and nonseminomas (different cell types that grow more quickly than seminomas).
Identifier: BTO:0000279
Child terms with annotated genes: teratocarcinoma cell (585); seminoma cell (7)
